# VD9

Organism: Caenorhabditis elegans
Source: WormBase anatomy annotations

Ventral cord motor neuron, innervates ventral body muscles, probably reciprocal inhibitor

Genes expressed here (14):
- ced-10 (Ras-related protein ced-10): WBPaper00005004
- dop-3 (Dopamine receptor 3): WBPaper00060815
- flp-3 (TPLGTMRF-amide): WBPaper00060815
- ina-1 (Integrin alpha ina-1): WBPaper00057276
- kin-20 (Casein kinase I isoform delta): WBPaper00059048
- lin-39 (Homeobox protein lin-39): WBPaper00059042; WBPaper00060123; WBPaper00062521
- lin-41 (Protein lin-41): WBPaper00061922
- mab-5 (Homeobox protein mab-5): WBPaper00060123; WBPaper00062521 | enriched, WBPaper00066550
- npr-1 (Neuropeptide receptor npr-1): WBPaper00005157
- unc-25 (Glutamate decarboxylase;Glutamate decarboxylase 1): WBPaper00003350; WBPaper00003619; WBPaper00050266; 1 more | enriched, WBPaper00061651
- unc-30 (Homeobox domain-containing protein;Homeobox protein unc-30): WBPaper00059042; WBPaper00060123 | enriched, WBPaper00061651
- unc-46 (Lysosome-associated membrane glycoprotein 5): WBPaper00050266; WBPaper00060815 | enriched, WBPaper00061651; WBPaper00066550
- unc-47 (Vesicular GABA transporter): WBPaper00002911; WBPaper00003619; WBPaper00050266 | enriched, WBPaper00061651
- unc-55 (Nuclear hormone receptor unc-55): WBPaper00041941

Genes expressed here: WBPaper00060123 (21):
- alr-1 (Homeobox ARX homolog alr-1)
- ceh-100 (Homeobox domain-containing protein)
- ceh-13 (Homeobox protein ceh-13)
- ceh-18 (Homeobox protein ceh-18;POU domain protein)
- ceh-20 (Homeobox protein ceh-20)
- ceh-21 (Homeobox protein ceh-21)
- ceh-30 (Homeobox protein ceh-30)
- ceh-38 (Homeobox protein ceh-38;One cut domain family member)
- ceh-39 (Homeobox protein ceh-39)
- ceh-41 (Homeobox domain-containing protein)
- ceh-44 (Homeobox protein cut-like ceh-44)
- ceh-48 (One cut domain family member)
- ceh-58 (Homeobox domain-containing protein)
- ceh-74 (Homeobox domain-containing protein)
- ceh-82 (Homeobox domain-containing protein)
- ceh-88 (Homeobox domain-containing protein)
- ceh-89 (Homeodomain-only protein)
- dve-1 (Homeobox protein dve-1)
- nsy-7 (Transcription factor nsy-7)
- unc-62 (Homeobox protein unc-62)
- zag-1 (Zinc finger E-box-binding homeobox protein zag-1)

Genes expressed here: enriched, WBPaper00061651 (65):
aat-3 C06E7.2 C46C2.2 cah-2 cebp-1 chdp-1 ctc-2 ctc-3 D1079.1 E04F6.10 ears-1 eat-6 F21D12.3 F28E10.1 F46A8.13 F54E12.2 F58F9.1 flp-15 glna-3 H14E04.3 hsp-70 ida-1 ilys-4 kcc-2 lntl-1
M04F3.4 mab-9 madd-4 mua-3 nac-3 nlp-15 nlp-78 nssp-12 nssp-19 nssp-7 pck-1 pfn-1 R05D7.3 rilp-1 rskn-1 smvt-1 snb-1 spi-4 T05H10.1 T13A10.2 tent-5 tpan-1 tsp-7 ttr-39 twk-43
twk-46 ubq-1 unc-115 unc-18 unc-70 unc-76 Y43F8B.2 Y53F4B.45 Y54E2A.10 Y64G10A.7 Y67D8C.9 zip-2 ZK121.2 ZK380.6 ZK54.3

Genes expressed here: enriched, WBPaper00061651; WBPaper00066550 (5):
oig-1, W07E11.1, cle-1, T20B3.14, F14B8.5

Genes expressed here: enriched, WBPaper00066550 (60):
21ur-12572, AH9.6, arrd-17, B0416.3, C08G9.1, C17H11.1, C56G2.4, dsh-1, F13D12.8, F13E9.11, F15G9.1, F18A11.5, F25B5.3, F26F12.8, F32B4.5, F36G3.2, F43C9.2, F46C5.4, F47F2.1, F55C12.4, fat-1, fbxc-53, gar-1, H38K22.9, hot-6,
hot-9, jac-1, K09F6.10, lars-2, lect-2, lep-5, lgc-12, lin-2, lin-45, mab-3, nlp-11, nlp-14, nlp-8, npr-29, plp-1, ptr-6, rps-20, ser-3, ser-7, sptf-2, spv-1, T01G1.2, T01G6.1, T10B5.4, T13H5.1,
T19C3.3, T19H5.4, T23F2.3, tns-1, ugtp-1, unc-77, W03G11.4, Y51H7C.3, ZK1320.13, zyx-1

Identifier: WBbt:0004593
Parent terms: is a ventral cord neuron; is a VD neuron
